Organism: Homo sapiens
Source: Harmonizome dataset GO Cellular Component Annotations 2025
Set type: cellular component
Association: gene-cellular component associations from curated gene annotations
Measurement: association by literature curation

Genes (36):
- SART1 (spliceosome associated factor 1, recruiter of U4/U6.U5 tri-snRNP)
- EFTUD2 (elongation factor Tu GTP binding domain containing 2)
- TXNL4B (thioredoxin like 4B)
- ZMAT2 (zinc finger matrin-type 2)
- PRPF3 (pre-mRNA processing factor 3)
- SNRPD2 (small nuclear ribonucleoprotein D2 polypeptide)
- LSM5 (LSM5 homolog, U6 small nuclear RNA and mRNA degradation associated)
- SNRNP200 (small nuclear ribonucleoprotein U5 subunit 200)
- LSM7 (LSM7 homolog, U6 small nuclear RNA and mRNA degradation associated)
- SNRPA (small nuclear ribonucleoprotein polypeptide A)
- LSM4 (LSM4 homolog, U6 small nuclear RNA and mRNA degradation associated)
- PRPF18 (pre-mRNA processing factor 18)
- PRPF4 (pre-mRNA splicing tri-snRNP complex factor PRPF4)
- SNRPG (small nuclear ribonucleoprotein polypeptide G)
- SNRPB (small nuclear ribonucleoprotein polypeptides B and B1)
- PRPF8 (pre-mRNA processing factor 8)
- PRPF6 (pre-mRNA processing factor 6)
- SNRNP40 (small nuclear ribonucleoprotein U5 subunit 40)
- SNRPD3 (small nuclear ribonucleoprotein D3 polypeptide)
- SNRPE (small nuclear ribonucleoprotein polypeptide E)
- SNRNP27 (small nuclear ribonucleoprotein U4/U6.U5 subunit 27)
- LSM3 (LSM3 homolog, U6 small nuclear RNA and mRNA degradation associated)
- PPIH (peptidylprolyl isomerase H)
- PRPF31 (pre-mRNA processing factor 31)
- RBM42 (RNA binding motif protein 42)
- LSM2 (LSM2 homolog, U6 small nuclear RNA and mRNA degradation associated)
- SNU13 (small nuclear ribonucleoprotein 13)
- SNRPF (small nuclear ribonucleoprotein polypeptide F)
- TXNL4A (thioredoxin like 4A)
- USP39 (ubiquitin specific peptidase 39)
- LSM8 (LSM8 homolog, U6 small nuclear RNA associated)
- SART3 (spliceosome associated factor 3, U4/U6 recycling protein)
- CD2BP2 (CD2 cytoplasmic tail binding protein 2)
- DDX23 (DEAD-box helicase 23)
- SNRPN (small nuclear ribonucleoprotein polypeptide N)
- LSM6 (LSM6 homolog, U6 small nuclear RNA and mRNA degradation associated)

Gene set: U4/U6 x U5 tri-snRNP complex
A ribonucleoprotein complex formed by the association of the U4/U6 and U5 small nuclear ribonucleoproteins. (Gene Ontology, GO_0046540)
Link: http://amigo.geneontology.org/amigo/term/GO:0046540
